Signature: Lung_Hou10_187genes
Species: Homo sapiens
Database: GeneSigDB
Description: Table S2. A final list of 187 probe sets that were differentially expressed in all NSCLC samples  determined as the Tumor Signature (LONG)
Tissue: Lung
Study organism: Human
Platform: affy_U133Plus2
Source paper: PMID 20421987, TableS21

Genes (146):
- ABCA8 (ATP binding cassette subfamily A member 8)
- ABI3BP (ABI family member 3 binding protein)
- AC090651.1
- ACADL (acyl-CoA dehydrogenase long chain)
- ADAMTS8 (ADAM metallopeptidase with thrombospondin type 1 motif 8)
- ADARB1 (adenosine deaminase RNA specific B1)
- ADGRD1 (adhesion G protein-coupled receptor D1)
- ADH1B (alcohol dehydrogenase 1B (class I), beta polypeptide)
- ADIRF (adipogenesis regulatory factor)
- ADRB1 (adrenoceptor beta 1)
- ADRB2 (adrenoceptor beta 2)
- AGER (advanced glycosylation end-product specific receptor)
- ALKAL2 (ALK and LTK ligand 2)
- ANGPTL1 (angiopoietin like 1)
- ANKRD29 (ankyrin repeat domain 29)
- ANLN (anillin, actin binding protein)
- AOC3 (amine oxidase copper containing 3)
- ARHGAP6 (Rho GTPase activating protein 6)
- ASPA (aspartoacylase)
- ASPM (assembly factor for spindle microtubules)
- ATP1A2 (ATPase Na+/K+ transporting subunit alpha 2)
- BTNL9 (butyrophilin like 9)
- C1QTNF7 (C1q and TNF related 7)
- CA4 (carbonic anhydrase 4)
- CAV1 (caveolin 1)
- CAV2 (caveolin 2)
- CAVIN2 (caveolae associated protein 2)
- CCNB1 (cyclin B1)
- CCNB2 (cyclin B2)
- CD36 (CD36 molecule (CD36 blood group))
- CDC20 (cell division cycle 20)
- CDH5 (cadherin 5)
- CELF2 (CUGBP Elav-like family member 2)
- CLDN18 (claudin 18)
- CLIC5 (CLIC family member 5)
- COL13A1 (collagen type XIII alpha 1 chain)
- COL6A6 (collagen type VI alpha 6 chain)
- CYP4B1 (cytochrome P450 family 4 subfamily B member 1)
- DLC1 (DLC1 Rho GTPase activating protein)
- DLGAP5 (DLG associated protein 5)
- DOCK4 (dedicator of cytokinesis 4)
- DUOX1 (dual oxidase 1)
- EDNRB (endothelin receptor type B)
- EIF1 (eukaryotic translation initiation factor 1)
- EMCN (endomucin)
- ENTREP1 (endosomal transmembrane epsin interactor 1)
- EPAS1 (endothelial PAS domain protein 1)
- F11 (coagulation factor XI)
- FABP4 (fatty acid binding protein 4)
- FAM107A (family with sequence similarity 107 member A)
- FCN3 (ficolin 3)
- FHL1 (four and a half LIM domains 1)
- FHL5 (four and a half LIM domains 5)
- FILIP1 (filamin A interacting protein 1)
- FMO2 (flavin containing dimethylaniline monoxygenase 2)
- FOXF1 (forkhead box F1)
- GDF10 (growth differentiation factor 10)
- GINS1 (GINS complex subunit 1)
- GKN2 (gastrokine 2)
- GLDN (gliomedin)
- GPM6A (glycoprotein M6A)
- GRK5 (G protein-coupled receptor kinase 5)
- HEG1 (heart development protein with EGF like domains 1)
- HPGD (15-hydroxyprostaglandin dehydrogenase)
- HSD17B6 (hydroxysteroid 17-beta dehydrogenase 6)
- IGSF10 (immunoglobulin superfamily member 10)
- INMT (indolethylamine N-methyltransferase)
- ITGA8 (integrin subunit alpha 8)
- ITIH5 (inter-alpha-trypsin inhibitor heavy chain 5)
- JAM2 (junctional adhesion molecule 2)
- KANK2 (KN motif and ankyrin repeat domains 2)
- KANK3 (KN motif and ankyrin repeat domains 3)
- KCNK3 (potassium two pore domain channel subfamily K member 3)
- KIF2C (kinesin family member 2C)
- LDB2 (LIM domain binding 2)
- LINC00312 (long independently transcribed non-coding RNA 312)
- LMOD1 (leiomodin 1)
- LRRC36 (leucine rich repeat containing 36)
- LYVE1 (lymphatic vessel endothelial hyaluronan receptor 1)
- MAD2L1 (mitotic arrest deficient 2 like 1)
- MAMDC2 (MAM domain containing 2)
- MCEMP1 (mast cell expressed membrane protein 1)
- MFAP4 (microfibril associated protein 4)
- MMP28 (matrix metallopeptidase 28)
- MMRN2 (multimerin 2)
- MTARC2 (mitochondrial amidoxime reducing component 2)
- MYH10 (myosin heavy chain 10)
- MYOCD (myocardin)
- NEK2 (NIMA related kinase 2)
- NUF2 (NUF2 component of NDC80 kinetochore complex)
- PALM2AKAP2 (PALM2 and AKAP2 fusion)
- PALMD (palmdelphin)
- PCLAF (PCNA clamp associated factor)
- PDE5A (phosphodiesterase 5A)
- PDZD2 (PDZ domain containing 2)
- PECAM1 (platelet and endothelial cell adhesion molecule 1)
- PLA2G1B (phospholipase A2 group IB)
- PLEKHH2 (pleckstrin homology, MyTH4 and FERM domain containing H2)
- PODXL (podocalyxin like)
- PPP1R14A (protein phosphatase 1 regulatory inhibitor subunit 14A)
- PRSS23 (serine protease 23)
- PTPN21 (protein tyrosine phosphatase non-receptor type 21)
- PTPRB (protein tyrosine phosphatase receptor type B)
- RAMP3 (receptor activity modifying protein 3)
- RASGRF1 (Ras protein specific guanine nucleotide releasing factor 1)
- RBMS3 (RNA binding motif single stranded interacting protein 3)
- RECK (reversion inducing cysteine rich protein with kazal motifs)
- RGCC (regulator of cell cycle)
- RHOJ (ras homolog family member J)
- ROBO4 (roundabout guidance receptor 4)
- RP11-16M8.2
- S1PR1 (sphingosine-1-phosphate receptor 1)
- SCARA5 (scavenger receptor class A member 5)
- SCN4B (sodium voltage-gated channel beta subunit 4)
- SCN7A (sodium voltage-gated channel alpha subunit 7)
- SFTA1P (surfactant associated 1, lncRNA)
- SFTPC (surfactant protein C)
- SH2D3C (SH2 domain containing 3C)
- SHROOM4 (shroom family member 4)
- SLC1A1 (solute carrier family 1 member 1)
- SLC6A4 (solute carrier family 6 member 4)
- SORBS1 (sorbin and SH3 domain containing 1)
- SORBS2 (sorbin and SH3 domain containing 2)
- SPTBN1 (spectrin beta, non-erythrocytic 1)
- STIMATE (STIM activating enhancer)
- STX11 (syntaxin 11)
- SUSD2 (sushi domain containing 2)
- SYNE1 (spectrin repeat containing nuclear envelope protein 1)
- TACC1 (transforming acidic coiled-coil containing protein 1)
- TCF21 (transcription factor 21)
- TEK (TEK receptor tyrosine kinase)
- TGFBR3 (transforming growth factor beta receptor 3)
- TMEM100 (transmembrane protein 100)
- TNNC1 (troponin C1, slow skeletal and cardiac type)
- TNS1 (tensin 1)
- TNXA (tenascin XA (pseudogene))
- TOP2A (DNA topoisomerase II alpha)
- TPX2 (TPX2 microtubule nucleation factor)
- UBE2C (ubiquitin conjugating enzyme E2 C)
- UBE2T (ubiquitin conjugating enzyme E2 T)
- VEGFD (vascular endothelial growth factor D)
- VEPH1 (ventricular zone expressed PH domain containing 1)
- VGLL3 (vestigial like family member 3)
- VIPR1 (vasoactive intestinal peptide receptor 1)
- WWC2 (WW and C2 domain containing 2)
- ZNF385B (zinc finger protein 385B)
